regulation of T cell differentiation in thymus
Danio rerio, Gene Ontology annotations

Any process that modulates the frequency, rate or extent of T cell differentiation in the thymus.

Identifier: GO:0033081
Synonyms: regulation of thymic T cell differentiation; regulation of thymocyte cell differentiation; regulation of thymocyte differentiation
Parent terms: is a regulation of T cell differentiation
Regulates: regulates T cell differentiation in thymus
Aspect: biological process
Evidence codes: IMP mutant phenotype

Genes annotated directly (2):
- med14 (mediator complex subunit 14): acts upstream of or within, IMP PMID:35967429
- phf6 (PHD finger protein 6): acts upstream of or within, IMP PMID:33251223
